Organism: Mus musculus (genes given as human orthologs)
Source: Harmonizome dataset MPO Gene-Phenotype Associations
Set type: phenotype
Association: gene-phenotype associations from phenotyping studies of knockout mice
Measurement: association by various assays depending on phenotype

Genes (31):
- LDB3 (LIM domain binding 3)
- TCAP (titin-cap)
- MYBPC3 (myosin binding protein C3)
- PPARGC1A (PPARG coactivator 1 alpha)
- MAPK8 (mitogen-activated protein kinase 8)
- RYR2 (ryanodine receptor 2)
- HRC (histidine rich calcium binding protein)
- MIR22 (microRNA 22)
- RAF1 (Raf-1 proto-oncogene, serine/threonine kinase)
- TIMP3 (TIMP metallopeptidase inhibitor 3)
- ATP2A2 (ATPase sarcoplasmic/endoplasmic reticulum Ca2+ transporting 2)
- RASSF1 (Ras association domain family member 1)
- MYOZ2 (myozenin 2)
- THBS4 (thrombospondin 4)
- NOX4 (NADPH oxidase 4)
- GLRX3 (glutaredoxin 3)
- MAP3K1 (mitogen-activated protein kinase kinase kinase 1)
- PLCE1 (phospholipase C epsilon 1)
- ABCB10 (ATP binding cassette subfamily B member 10)
- INPP5F (inositol polyphosphate-5-phosphatase F)
- NEK6 (NIMA related kinase 6)
- MYL2 (myosin light chain 2)
- CASQ2 (calsequestrin 2)
- PLA2G4A (phospholipase A2 group IVA)
- MYLK3 (myosin light chain kinase 3)
- APLN (apelin)
- KLF15 (KLF transcription factor 15)
- FLT1 (fms related receptor tyrosine kinase 1)
- GPR22 (G protein-coupled receptor 22)
- TRPM2 (transient receptor potential cation channel subfamily M member 2)
- ITGB3 (integrin subunit beta 3)

Set: increased response of heart to induced stress
increase in severity of the physiological response of the heart to induced stress such as cardiac hypertrophy due to mechanical pressure overload from aortic banding (Mammalian Phenotype Ontology, MP_0004485)
Link: http://www.informatics.jax.org/searches/Phat.cgi?id=MP:0004485
